Phenotype: abolished microtubule polymerization
Species: Schizosaccharomyces pombe
Database: PomBase single-locus phenotype annotations
Description: A cell phenotype in which microtubule polymerization, i.e. the addition of tubulin dimers to the plus end of a microtubule, does not occur.
Identifier: FYPO:0006067
Synonyms: abolished microtubule polymerisation; abolished microtubule polymerization during vegetative growth; microtubule polymerization abolished
Parent terms: is a abnormal microtubule polymerization during vegetative growth

Genes whose perturbation gives this phenotype (1):
- alp14 (microtubule polymerase alp14): alp14-TOG1,2 (amino_acid_mutation, Not assayed or wild type, Co-immunoprecipitation experiment) PMID:22696680
